Organism: Homo sapiens
Source: Harmonizome dataset Sanger Dependency Map Cancer Cell Line Proteomics
Set type: cell line
Association: gene-cell line associations by differential expression of genes across cell lines
Measurement: protein expression by mass spectrometry

Higher abundance (99):
- TM9SF4 (transmembrane 9 superfamily member 4)
- EED (embryonic ectoderm development)
- NUDT21 (nudix hydrolase 21)
- NR2C2 (nuclear receptor subfamily 2 group C member 2)
- TM9SF3 (transmembrane 9 superfamily member 3)
- ADAM10 (ADAM metallopeptidase domain 10)
- CETN2 (centrin 2)
- CDCA3 (cell division cycle associated 3)
- ANTXR1 (ANTXR cell adhesion molecule 1)
- ALDH3A2 (aldehyde dehydrogenase 3 family member A2)
- ACSF3 (acyl-CoA synthetase family member 3)
- MGAT4B (alpha-1,3-mannosyl-glycoprotein 4-beta-N-acetylglucosaminyltransferase B)
- DDB1 (damage specific DNA binding protein 1)
- HNRNPUL2 (heterogeneous nuclear ribonucleoprotein U like 2)
- DHRS9 (dehydrogenase/reductase 9)
- WDR37 (WD repeat domain 37)
- SLIT1 (slit guidance ligand 1)
- ARF6 (ARF GTPase 6)
- CIZ1 (CDKN1A interacting zinc finger protein 1)
- TAX1BP1 (Tax1 binding protein 1)
- PKN2 (protein kinase N2)
- TMX1 (thioredoxin related transmembrane protein 1)
- STX5 (syntaxin 5)
- SDCBP (syndecan binding protein)
- CLDN1 (claudin 1)
- MCCC1 (methylcrotonyl-CoA carboxylase subunit 1)
- PPL (periplakin)
- AP4S1 (adaptor related protein complex 4 subunit sigma 1)
- FAM3C (FAM3 metabolism regulating signaling molecule C)
- SLCO4A1 (solute carrier organic anion transporter family member 4A1)
- RALYL (RALY RNA binding protein like)
- APC2 (APC regulator of Wnt signaling pathway 2)
- HSD17B12 (hydroxysteroid 17-beta dehydrogenase 12)
- SSRP1 (structure specific recognition protein 1)
- ATF4 (activating transcription factor 4)
- KRT78 (keratin 78)
- PARD6B (par-6 family cell polarity regulator beta)
- C17orf75 (chromosome 17 open reading frame 75)
- SUPT16H (SPT16 homolog, facilitates chromatin remodeling subunit)
- TMOD1 (tropomodulin 1)
- ALDH3A1 (aldehyde dehydrogenase 3 family member A1)
- FRA10AC1 (FRA10A associated CGG repeat 1)
- FMR1 (fragile X messenger ribonucleoprotein 1)
- CD151 (CD151 molecule (Raph blood group))
- ITGA2 (integrin subunit alpha 2)
- ST14 (ST14 transmembrane serine protease matriptase)
- TGM2 (transglutaminase 2)
- ACAD8 (acyl-CoA dehydrogenase family member 8)
- LAMTOR3 (late endosomal/lysosomal adaptor, MAPK and MTOR activator 3)
- PCDH1 (protocadherin 1)
- DCP1A (decapping mRNA 1A)
- ANO1 (anoctamin 1)
- SPTLC2 (serine palmitoyltransferase long chain base subunit 2)
- DPYSL4 (dihydropyrimidinase like 4)
- RER1 (retention in endoplasmic reticulum sorting receptor 1)
- COXFA4 (cytochrome c oxidase associated subunit FA4)
- IPO11 (importin 11)
- KRT79 (keratin 79)
- POR (cytochrome p450 oxidoreductase)
- TRBV7-6 (T cell receptor beta variable 7-6)
- VTI1B (vesicle transport through interaction with t-SNAREs 1B)
- PLAT (plasminogen activator, tissue type)
- SLC37A2 (solute carrier family 37 member 2)
- ARID1A (AT-rich interaction domain 1A)
- ERGIC2 (ERGIC and golgi 2)
- CLTCL1 (clathrin heavy chain like 1)
- ERH (ERH mRNA splicing and mitosis factor)
- CSTF3 (cleavage stimulation factor subunit 3)
- EVPL (envoplakin)
- CTSD (cathepsin D)
- ADGRF1 (adhesion G protein-coupled receptor F1)
- RAB7A (RAB7A, member RAS oncogene family)
- CNOT7 (CCR4-NOT transcription complex subunit 7)
- ALDH1A3 (aldehyde dehydrogenase 1 family member A3)
- DENND2A (DENN domain containing 2A)
- HMGA1 (high mobility group AT-hook 1)
- PKP1 (plakophilin 1)
- PTPN1 (protein tyrosine phosphatase non-receptor type 1)
- SPC25 (SPC25 component of NDC80 kinetochore complex)
- TSFM (Ts translation elongation factor, mitochondrial)
- SPTBN2 (spectrin beta, non-erythrocytic 2)
- TMEM59 (transmembrane protein 59)
- SCFD1 (sec1 family domain containing 1)
- CTR9 (CTR9 component of Paf1/RNA polymerase II complex)
- EXOSC3 (exosome component 3)
- BCL2L1 (BCL2 like 1)
- ASPH (aspartate beta-hydroxylase)
- AHRR (aryl hydrocarbon receptor repressor)
- RAB21 (RAB21, member RAS oncogene family)
- EDAR (ectodysplasin A receptor)
- UQCC1 (ubiquinol-cytochrome c reductase complex assembly factor 1)
- ERMP1 (endoplasmic reticulum metallopeptidase 1)
- PPA2 (inorganic pyrophosphatase 2)
- SORL1 (sortilin related receptor 1)
- ARL8B (ARF like GTPase 8B)
- LRP10 (LDL receptor related protein 10)
- ARL1 (ARF like GTPase 1)
- ARL8A (ARF like GTPase 8A)
- SLC38A2 (solute carrier family 38 member 2)

Lower abundance (99):
- IAH1 (isoamyl acetate hydrolyzing esterase 1 (putative))
- FRA1D (fragile site, aphidicolin type, common, fra(1)(p22))
- LRRC34 (leucine rich repeat containing 34)
- VAC14 (VAC14 component of PIKFYVE complex)
- RBM15B (RNA binding motif protein 15B)
- TIA1 (TIA1 cytotoxic granule associated RNA binding protein)
- QPCTL (glutaminyl-peptide cyclotransferase like)
- MPG (N-methylpurine DNA glycosylase)
- TNIK (TRAF2 and NCK interacting kinase)
- PTPRCAP (protein tyrosine phosphatase receptor type C associated protein)
- KIF5C (kinesin family member 5C)
- DPF2 (double PHD fingers 2)
- AGPAT1 (1-acylglycerol-3-phosphate O-acyltransferase 1)
- DDX49 (DEAD-box helicase 49)
- METAP2 (methionyl aminopeptidase 2)
- PRKAR2A (protein kinase cAMP-dependent type II regulatory subunit alpha)
- ARIH1 (ariadne RBR E3 ubiquitin protein ligase 1)
- CD2BP2 (CD2 cytoplasmic tail binding protein 2)
- NDUFA3 (NADH:ubiquinone oxidoreductase subunit A3)
- PIGO (phosphatidylinositol glycan anchor biosynthesis class O)
- CNTN5 (contactin 5)
- ZFTRAF1 (zinc finger TRAF-type and ring finger containing 1)
- TTC17 (tetratricopeptide repeat domain 17)
- NDC80 (NDC80 kinetochore complex component)
- HYCC1 (hyccin PI4KA lipid kinase complex subunit 1)
- PRDX4 (peroxiredoxin 4)
- ARHGEF2 (Rho/Rac guanine nucleotide exchange factor 2)
- TRABD (TraB domain containing)
- MSN (moesin)
- EFNB1 (ephrin B1)
- GGA1 (golgi associated, gamma adaptin ear containing, ARF binding protein 1)
- EFCAB5 (EF-hand calcium binding domain 5)
- DRD2 (dopamine receptor D2)
- RABIF (RAB interacting factor)
- CCDC71L (coiled-coil domain containing 71 like)
- PLCG1 (phospholipase C gamma 1)
- LYN (LYN proto-oncogene, Src family tyrosine kinase)
- PCDH7 (protocadherin 7)
- RPE (ribulose-5-phosphate-3-epimerase)
- CUTA (cutA divalent cation tolerance homolog)
- SYNE3 (spectrin repeat containing nuclear envelope family member 3)
- CC2D1A (coiled-coil and C2 domain containing 1A)
- SNAP29 (synaptosome associated protein 29)
- MBIP (MAP3K12 binding inhibitory protein 1)
- SH3GLB1 (SH3 domain containing GRB2 like, endophilin B1)
- MVD (mevalonate diphosphate decarboxylase)
- FSTL1 (follistatin like 1)
- TBC1D10B (TBC1 domain family member 10B)
- TSLIG3A (tRNA splicing ligase complex subunit 3A)
- SAMHD1 (SAM and HD domain containing deoxynucleoside triphosphate triphosphohydrolase 1)
- LUZP1 (leucine zipper protein 1)
- LAMB1 (laminin subunit beta 1)
- TMED5 (transmembrane p24 trafficking protein 5)
- EFCAB14 (EF-hand calcium binding domain 14)
- VTN (vitronectin)
- PEX26 (peroxisomal biogenesis factor 26)
- SENP1 (SUMO specific peptidase 1)
- ABHD14B (abhydrolase domain containing 14B)
- SIL1 (SIL1 nucleotide exchange factor)
- WASF1 (WASP family member 1)
- SETD2 (SET domain containing 2, histone lysine methyltransferase)
- SMARCC1 (SWI/SNF related BAF chromatin remodeling complex subunit C1)
- RPUSD3 (RNA pseudouridine synthase D3)
- CRIPT (CXXC repeat containing interactor of PDZ3 domain)
- DCAF16 (DDB1 and CUL4 associated factor 16)
- TRIM24 (tripartite motif containing 24)
- KLHDC4 (kelch domain containing 4)
- PPOX (protoporphyrinogen oxidase)
- MIOS (meiosis regulator for oocyte development)
- PRCP (prolylcarboxypeptidase)
- LRRC27 (leucine rich repeat containing 27)
- TSPYL5 (TSPY like 5)
- NUP214 (nucleoporin 214)
- POC1B (POC1 centriolar protein B)
- SRD5A3 (steroid 5 alpha-reductase 3)
- S100A14 (S100 calcium binding protein A14)
- AKAP10 (A-kinase anchoring protein 10)
- DOCK5 (dedicator of cytokinesis 5)
- ZSWIM8 (zinc finger SWIM-type containing 8)
- VPS28 (VPS28 subunit of ESCRT-I)
- MAP7D1 (MAP7 domain containing 1)
- DVL2 (dishevelled segment polarity protein 2)
- QTRT1 (queuine tRNA-ribosyltransferase catalytic subunit 1)
- UBN1 (ubinuclein 1)
- MAP4 (microtubule associated protein 4)
- YTHDF3 (YTH N6-methyladenosine RNA binding protein F3)
- MED26 (mediator complex subunit 26)
- SMAD4 (SMAD family member 4)
- HLA-E (major histocompatibility complex, class I, E)
- OSBPL11 (oxysterol binding protein like 11)
- TPCN1 (two pore segment channel 1)
- GCLM (glutamate-cysteine ligase modifier subunit)
- RAB29 (RAB29, member RAS oncogene family)
- RANBP6 (RAN binding protein 6)
- TBC1D5 (TBC1 domain family member 5)
- RUNX1 (RUNX family transcription factor 1)
- PBK (PDZ binding kinase)
- FADD (Fas associated via death domain)
- ARID3B (AT-rich interaction domain 3B)

Set: MZ1-PC
cell line derived from pancreas (Catalogue of Somatic Mutations In Cancer)
Link: https://cellmodelpassports.sanger.ac.uk/passports/SIDM00053
